Organism: Candida dubliniensis CD36
Source: Gene Ontology annotations
Aspect: cellular component
Evidence codes: IEA electronic annotation

Genes annotated directly: located in, IEA (17):
- CD36_05420 (uncharacterized protein)
- CD36_45000 (anaphase promoting complex subunit)
- CAS1 (ATP-dependent DNA helicase)
- PDS5 (Pds5p)
- SIN3 (transcriptional regulator)
- APC1 (anaphase promoting complex subunit 1)
- HST1 (histone deacetylase)
- ESA1 (NuA4 histone acetyltransferase complex catalytic subunit)
- CD36_01460 (DNA-directed RNA polymerase II subunit RPB2)
- SPT6 (chromatin-remodeling histone chaperone)
- HST2 (histone deacetylase)
- HTA1 (Hta1p)
- HHT21 (Hht21p)
- HST3 (NAD-dependent histone deacetylase)
- HDA1 (histone deacetylase)
- HHT2 (histone)
- MCD1 (kleisin alpha)

GO term: pericentric heterochromatin
Heterochromatin that is located adjacent to the CENP-A rich centromere 'central core' and characterized by methylated H3 histone at lysine 9 (H3K9me2/H3K9me3).
Identifier: GO:0005721
Synonyms: centric heterochromatin; centromeric heterochromatin
Parent terms: is a heterochromatin; part of chromosome, centromeric region
